Compound: Brinzolamide
Species: Homo sapiens
Database: DSigDB
Evidence: PubChem bioassay activity

Targets (1):
- CFTR (CF transmembrane conductance regulator): AC50_uM 0.0398 uM
